# Leukopenia

Organism: Homo sapiens
Source: DisGeNET, all sources
Class: Disease or Syndrome

Score 0.3 or more (8):
- CSF3 (colony stimulating factor 3)
- TPMT (thiopurine S-methyltransferase)
- MTHFR (methylenetetrahydrofolate reductase)
- IFNA2 (interferon alpha 2)
- IL2 (interleukin 2)
- IL3 (interleukin 3)
- NAT2 (N-acetyltransferase 2)
- ASPG (asparaginase)

Score 0.1 to 0.3 (92):
- NUDT15 (nudix hydrolase 15)
- STAT3 (signal transducer and activator of transcription 3)
- VPS13B (vacuolar protein sorting 13 homolog B)
- BRCA1 (BRCA1 DNA repair associated)
- CTLA4 (cytotoxic T-lymphocyte associated protein 4)
- PML (PML nuclear body scaffold)
- ADA2 (adenosine deaminase 2)
- BRCA2 (BRCA2 DNA repair associated)
- ERCC4 (ERCC excision repair 4, endonuclease catalytic subunit)
- HLA-DRB1 (major histocompatibility complex, class II, DR beta 1)
- PRKAR1A (protein kinase cAMP-dependent type I regulatory subunit alpha)
- STAT5B (signal transducer and activator of transcription 5B)
- VPS45 (vacuolar protein sorting 45 homolog)
- FTO (FTO alpha-ketoglutarate dependent dioxygenase)
- MCPH1 (microcephalin 1)
- AK2 (adenylate kinase 2)
- ATP6AP1 (ATPase H+ transporting accessory protein 1)
- SCARB2 (scavenger receptor class B member 2)
- LYST (lysosomal trafficking regulator)
- CRP (C-reactive protein)
- DKC1 (dyskerin pseudouridine synthase 1)
- DNASE1 (deoxyribonuclease 1)
- ELANE (elastase, neutrophil expressed)
- ENG (endoglin)
- FANCA (FA complementation group A)
- FANCC (FA complementation group C)
- FANCD2 (FA complementation group D2)
- FANCE (FA complementation group E)
- FANCB (FA complementation group B)
- FANCF (FA complementation group F)
- FANCG (FA complementation group G)
- FCGR2A (Fc gamma receptor IIa)
- FCGR2B (Fc gamma receptor IIb)
- GBA1 (glucosylceramidase beta 1)
- GPT (glutamic--pyruvic transaminase)
- HMGCL (3-hydroxy-3-methylglutaryl-CoA lyase)
- RBPJ (recombination signal binding protein for immunoglobulin kappa J region)
- IVD (isovaleryl-CoA dehydrogenase)
- SH2D1A (SH2 domain containing 1A)
- MMUT (methylmalonyl-CoA mutase)
- NOTCH1 (notch receptor 1)
- NPM1 (nucleophosmin 1)
- NUMA1 (nuclear mitotic apparatus protein 1)
- ABCB1 (ATP binding cassette subfamily B member 1)
- PRF1 (perforin 1)
- RAD51 (RAD51 recombinase)
- RAD51C (RAD51 paralog C)
- RARA (retinoic acid receptor alpha)
- RPL5 (ribosomal protein L5)
- RPL35A (ribosomal protein L35a)
- RPS14 (ribosomal protein S14)
- TERT (telomerase reverse transcriptase)
- TG (thyroglobulin)
- TGFB1 (transforming growth factor beta 1)
- UGT1A (UDP glucuronosyltransferase family 1 member A complex locus)
- XRCC2 (X-ray repair cross complementing 2)
- ZBTB16 (zinc finger and BTB domain containing 16)
- SLC7A7 (solute carrier family 7 member 7)
- MAD2L2 (mitotic arrest deficient 2 like 2)
- STAG2 (STAG2 cohesin complex component)
- TREX1 (three prime repair exonuclease 1)
- PTPN22 (protein tyrosine phosphatase non-receptor type 22)
- BLOC1S6 (biogenesis of lysosomal organelles complex 1 subunit 6)
- TINF2 (TERF1 interacting nuclear factor 2)
- UBE2T (ubiquitin conjugating enzyme E2 T)
- DDX41 (DEAD-box helicase 41)
- RTEL1 (regulator of telomere elongation helicase 1)
- DLL4 (delta like canonical Notch ligand 4)
- UGT1A1 (UDP glucuronosyltransferase family 1 member A1)
- BCOR (BCL6 corepressor)
- SARS2 (seryl-tRNA synthetase 2, mitochondrial)
- FANCL (FA complementation group L)
- RFWD3 (ring finger and WD repeat domain 3)
- FANCI (FA complementation group I)
- BTNL2 (butyrophilin like 2)
- ARHGAP31 (Rho GTPase activating protein 31)
- DOCK6 (dedicator of cytokinesis 6)
- FANCM (FA complementation group M)
- NABP1 (nucleic acid binding protein 1)
- TBL1XR1 (TBL1X/Y related 1)
- PALB2 (partner and localizer of BRCA2)
- FIP1L1 (factor interacting with PAPOLA and CPSF1)
- BRIP1 (BRCA1 interacting DNA helicase 1)
- SLX4 (SLX4 structure-specific endonuclease subunit)
- G6PC3 (glucose-6-phosphatase catalytic subunit 3)
- SLC46A1 (solute carrier family 46 member 1)
- MYSM1 (Myb like, SWIRM and MPN domains 1)
- EOGT (EGF domain specific O-linked N-acetylglucosamine transferase)
- STING1 (stimulator of interferon response cGAMP interactor 1)
- IRF2BP2 (interferon regulatory factor 2 binding protein 2)
- ERCC6L2 (ERCC excision repair 6 like 2)
- DIPK1A (divergent protein kinase domain 1A)

Score below 0.1, mostly text-mined (339):
CDA, CSF3R, DPYD, CHPT1, DHDDS, CXCR4, CSF2, SLC37A4, GFI1, THAS, UGT1A7, CD40LG, ABCC2, CYP3A5, IFNA1, IFNA13, TAFAZZIN, TYMS, WAS, UGT1A6, ERCC1, ITPA, SLC35A2, ANC, AP3B1,
SLC17A5, UGT1A10, UGT1A8, UGT1A4, CDK4, IL6, TFF1, ABCG2, ABCC4, HAX1, SLCO1B1, RN7SL263P, ALB, CASP3, CYP2B6, CYP2C19, EGFR, F2, ACKR1, G6PC1, GSTM1, GSTP1, GSTT1, KRAS, MBL2,
ABCC1, NCAM1, CXCL12, TNF, TP53, XPC, NR1I3, ALDH2, BTK, CYP2C8, CYP2C9, CYP3A4, DHFR, SLC29A1, EPO, ERCC2, FCGR3A, FCGR3B, FLT3, GATA2, GEM, CXCL1, HMOX1, IFNG, IL11,
IL13, ITGAM, JAK2, MDM2, MTX1, PAEP, PIK3CA, PIK3CB, PIK3CD, PIK3CG, RRM1, S100A8, SLC19A1, ABCC8, XRCC1, SLC28A1, MERTK, TBC1D9, ACAD8, SLCO1B3, SBDS, CYP39A1, UGT1A5, UGT1A9, UGT1A3,
TDP1, UGGT1, CD177, USB1, ABCC11, BOC, SLCO6A1, CDAN1, GSTK1, AOC1, ABO, ACTB, ADH1B, ADK, ADM, PARP1, GRK3, AGRP, AKR1B1, ALK, APEX1, ABCC6, ARR3, ATD, ATP12A,
ATP4A, BCHE, BCL2, BRAF, C3, CASP8, CASR, CAT, RUNX1, CBFB, CD6, CD19, MS4A1, CD33, CD34, CD79B, KIF23, CDC42, CEBPA, CEL, CES1, CGA, CHD2, CPB1, CSF1,
CTNNB1, CXADR, CYP1A1, CYP1B1, CYP2A6, CYP2D6, DAPK1, DCTD, GADD45A, DDIT3, NQO1, DNM2, SERPINB1, ELAVL1, ERBB2, ERCC3, ERCC5, ESR1, F3, FASN, FCGR1A, FDXR, FH, FHL3, FOXC1,
FLT3LG, FMO3, FUS, UTS2R, CXCL2, GSTA1, MSH6, HLA-B, HLA-DQB1, HMMR, HNF4A, HPRT1, HRAS, ICAM1, IDUA, CFI, IFIT3, IFNAR1, IFNB1, IL5, IL6R, IL10, IL15, IMPDH1, IMPDH2,
ITGAX, EIF6, JAK1, KIT, MCL1, MCM2, MET, MMP2, MMP9, MPL, MPP3, MTR, MT1E, MTHFD1, GADD45B, MYH11, NOS1, NOS2, NOTCH2, NRAS, PAK3, PDCD1, PDE4B, PIK3C2A, PLK1,
PKN1, PROC, PSMD3, PTGS2, PTK2, PTPRC, PXN, RECQL, RPS15, CCL2, SELE, SELL, SELP, SFTPD, SHBG, SLC22A1, SMN1, SMN2, SPG7, SRP54, SSB, STAT1, STAT2, ADAM17, TRBV20OR9-2,
PRDX2, THPO, TLR2, TLR4, TOP1, TRAF6, UGT2B7, UMPS, VEGFA, VIP, XDH, ZIC3, KAT6A, SLC7A5, ZRSR2, IKBKG, TP63, ABCC3, TNFSF10, TNFRSF10C, SUCLA2, GGH, DLEU2, NR1I2, SOCS3,
ARTN, PSTPIP1, MSC, CXCL14, ABCG1, LPIN2, PPP6R2, GINS1, ABCC5, HUWE1, TRIM13, N4BP2L2, YME1L1, SLC27A5, LILRA3, WDHD1, ASF1A, B3GAT1, DKK3, NAAA, HPGDS, SLC45A2, JPT1, LEF1, REV1,
UBASH3A, CYCS, KRT20, RNPC3, ATF7IP, SEPTIN3, AICDA, NCOA5, CREBZF, GPSM3, SLC28A3, NOD2, MMS19, MARCKSL1, WLS, PARP9, JAGN1, NT5C1A, ABCC10, GGTLC1, TIMM50, TGS1, FCRL3, OR2AG1, DIRAS1,
TMTC3, DDX53, ASXL1, IFNL3, BTBD8, SLCO1B7, NOTCH2NLA, MIR100, MIR146B, CXADRP1, NOTCH2NLC, NOTCH2NLB, LOC102724197, SLCO1B3-SLCO1B7

UMLS: C0023530
